Set: PMC5233812-mmc1.xls-4-stage up-Gene
Species: Homo sapiens
Database: Enrichr library Rummagene signatures
Study: PMC5233812
Set type: gene sets mined from supplementary tables of open-access papers
Resource: https://rummagene.com/

Labelled up (38):
- S100A11 (S100 calcium binding protein A11)
- TGM2 (transglutaminase 2)
- NCEH1 (neutral cholesterol ester hydrolase 1)
- NNMT (nicotinamide N-methyltransferase)
- VIM (vimentin)
- ENO3 (enolase 3)
- POSTN (periostin)
- ENO2 (enolase 2)
- HPCAL1 (hippocalcin like 1)
- PKM (pyruvate kinase M1/2)
- ACLY (ATP citrate lyase)
- PSMB10 (proteasome 20S subunit beta 10)
- GYS1 (glycogen synthase 1)
- SERPINH1 (serpin family H member 1)
- PTPRC (protein tyrosine phosphatase receptor type C)
- SOD2 (superoxide dismutase 2)
- TYMP (thymidine phosphorylase)
- ELMO1 (engulfment and cell motility 1)
- P4HB (prolyl 4-hydroxylase subunit beta)
- PFKP (phosphofructokinase, platelet)
- CAPZA1 (capping actin protein of muscle Z-line subunit alpha 1)
- TAPBP (TAP binding protein)
- EHD2 (EH domain containing 2)
- GPNMB (glycoprotein nmb)
- PLIN2 (perilipin 2)
- LCP1 (lymphocyte cytosolic protein 1)
- PLOD2 (procollagen-lysine,2-oxoglutarate 5-dioxygenase 2)
- ANXA4 (annexin A4)
- ERGIC1 (endoplasmic reticulum-golgi intermediate compartment 1)
- STAT1 (signal transducer and activator of transcription 1)
- FABP7 (fatty acid binding protein 7)
- LDHA (lactate dehydrogenase A)
- CORO1A (coronin 1A)
- LDHAL6B (lactate dehydrogenase A like 6B)
- ITIH1 (inter-alpha-trypsin inhibitor heavy chain 1)
- SAMHD1 (SAM and HD domain containing deoxynucleoside triphosphate triphosphohydrolase 1)
- PSMB9 (proteasome 20S subunit beta 9)
- LDHAL6A (lactate dehydrogenase A like 6A)
